Corticotropin-releasing hormone(Homo sapiens)
Homo sapiens, Harmonizome dataset WikiPathways Pathways 2014

Link: http://www.wikipathways.org/instance/WP2355_r79973
Set type: pathway

Genes (90):
ACACA, AKT1, ARRB1, ARRB2, BCL2, BRAF, CACNA1H, CAMK2A, CASP12, CASP3, CASP9, CREB1, CRH, CRHBP, CRHR1, CRHR2, CTNNB1, CYP11A1, CYP11B1, CYP21A2, ECE1, ELK1, ERN1, FOS, FOSB,
FOSL1, FOSL2, GJA1, GNA11, GNAI1, GNAI2, GNAO1, GNAQ, GNAS, GNAZ, GNB1, GNB2, GNB3, GNB5, GRK3, GRK6, GSK3B, HSD3B1, HSD3B2, HSP90AA1, IL18, IL2, IVL, JUNB, JUND,
JUP, KRT1, KRT14, MAP2K1, MAP3K5, MAPK1, MAPK14, MAPK3, MAPK8, MAPK9, NCOA2, NFKB1, NFKBIA, NOS3, NR4A1, NR4A2, PARP1, PLCG1, PLCG2, POMC, PRKAA2, PRKCA, PRKCB, PRKCD, PRKCI,
PRKCQ, PTK2, RAF1, RAP1B, RELA, RHOA, SP1, STAR, SULT2A1, TBX19, TCF4, TFAP2A, TGFB1, TLR4, TRIM28
